Organism: Homo sapiens
Source: ChEA3 tissue library, colon
Content: genes co-expressed with the factor in samples of this tissue

Co-expressed genes (300):
MUC1, HLA-F, IL15RA, PLSCR1, MGST2, VAMP8, C5orf15, SPTSSA, CDA, CIB1, XDH, PLA2G10, PSMB10, MARK2, BLNK, GGT6, ST3GAL4, IL2RG, RNF181, SELENOS, AIF1, SPDEF, ABI3, SRPRA, SMIM22,
LPAR5, DPP3, XXBAC-BPG181M17.5, CHMP2B, RPL36AL, TMED9, BOLA2B, SERPINB8, NUDT8, CKLF, GPR108, SLC66A3, POLE4, VRK3, TPM3P1, DHRS7B, IL32, GAPDHP2, LRG1, C11orf24, ACBD3, IGKV1-33, OCIAD2, PPIC, RABAC1,
NOXO1, MDK, LPCAT4, EFNA4, DEDD, TMEM238L, SPSB1, RWDD3, AGTRAP, IFI27L2, MAIP1, TXNDC11, HIC1, TMEM126A, IGKV1-27, CASP9, DHRS7, IKBKB, CCDC107, RP11-1021N1.1, KIAA0513, ATG4A, GAPDHP63, CD40, SDCBP2,
ZG16B, GLRX, NOG, ARV1, C1QTNF12, TIMM10B, PPIB, RRAS, MED31, TTC7A, FA2H, NCBP2AS2, LTC4S, TMPRSS4, ACOX3, HSD17B10, NDUFC1, FUT3, MON1B, CTSC, UQCR10, TLDC2, SIK3, ATP6V1G1, PTGER2,
FCER1G, OCEL1, HGH1, RP5-862P8.3, ING2, SP2, MESD, IGKV1-12, KRTCAP2, TMEM92, LEMD3, TMX2-CTNND1, IGKV1-17, IGKV6D-21, BCL3, TOR3A, FMOD, THAP7, TNFSF10, SIGIRR, RP11-599B13.6, TMEM53, VPS37B, LRPAP1, COX7A2,
AC096664.1, TFF3, KRT84, SNAP23P1, TYROBP, ATP5PO, IL9R, TAPBPL, ATG5, MPC1, NDUFB4P1, IL31RA, SMUG1, NDUFB2, PRR34, CLVS1, GAPDHP40, TRIM21, STK40, TRIM40, OAS1, RAB19, FAAH, AGK, C11orf52,
COX16, HINT2, IGFALS, MED30, NCK1, CD58, LGMN, COX17, WDR20, RPS15AP6, RNASEL, MYL12B, CXCR3, IER3IP1, DHRSX, POLD4, FBXO6, TUBAL3, IMP3, ATP6V1F, NAGLU, CYB561, WDFY1, BCKDHA, TZMP1,
SMPDL3A, TCIRG1, KRT8P43, CLYBL, MTCO1P15, COX8A, WDR48, PDZK1IP1, PDCL, ZSWIM4, ZBP1, CXCL10, CCL11, SDF2L1, THY1, SSR4, SLC25A20, TM9SF1, TMEM11, RP11-16L9.1, MYD88, CTSO, PIP4P2, APOL2, HEATR3,
GABARAP, DNASE2, CREB3L4, TSPO, MED29, C2, SLC26A6, LMBRD1, B3GNT2, MANBAL, APOBEC3D, MFSD6L, UBA3, FOXS1, CRBN, IGKV1D-17, SRD5A3, ADPGK, PRRT3, FAM120AOS, C19orf25, MRPL32, PRMT7, CCL7, SDR39U1,
IGHMBP2, IGKV3-11, ELMO3, MEF2D, RP5-878I13.1, P2RY6, IGSF8, RNF121, ANXA2P2, CMPK1, ATP5MG, SLC38A12, SLC49A4, IGHV4-39, SCGB2A1, TMEM127, ARF1, IKBKG, SLC25A38, RAB7B, ACAA2, PDCD6, CTSA, LNX1, POLR3GL,
CLCA4, ABCC6P1, MTCO2P12, GDPD2, PMS2P7, LSM2, LHPP, HRCT1, RAB6A, RIOK3, MRPS6, ZBTB49, KRT8P34, RP11-567M21.3, GMPR2, KRT18P34, METTL25, TMEM131L, IL10RB, ARFRP1, DEGS2, IGKV1-9, TMEM35B, R3HCC1L, SFN,
ELOB, AP1M2, CCL28, PABPN1, PLBD1, TOR1A, IGKV3D-7, LAD1, CCL8, TMA16, DECR2, GIMAP1, SPATC1L, ARPC2, TRBV9, NCSTN, LRRC47, MAP10, PI3, C8orf88, PSMG2, BTNL3, FDX1, WFDC2, SHLD3

Transcription factor: BATF2 (basic leucine zipper ATF-like transcription factor 2)
